Organism: Macaca mulatta
Source: Gene Ontology annotations
Aspect: biological process
Evidence codes: IBA biological aspect of ancestor

Genes annotated directly (1):
- SLC7A10 (solute carrier family 7 member 10): involved in, IBA

GO term: D-alanine transmembrane transport
The process in which D-alanine, the D-enantiomer of 2-aminopropanoic acid,  is transported across a lipid bilayer, from one side of a membrane to the other by means of some agent such as a transporter or pore.
Identifier: GO:0042941
Parent terms: is a amino acid transmembrane transport; is a alanine transport; is a D-amino acid transport; is a carboxylic acid transmembrane transport
